Organism: Arabidopsis thaliana
Source: Gene Ontology annotations
Aspect: molecular function
Evidence codes: IBA biological aspect of ancestor; IDA direct assay; IEA electronic annotation; IGI genetic interaction

Genes annotated directly (3):
- AACT1: enables, IDA PMID:22332816; IGI with SGD:S000005949 PMID:22332816; IEA; IBA
- ACAT2 (acetoacetyl-CoA thiolase 2): enables, IDA PMID:22332816; IGI with SGD:S000005949 PMID:22332816; IEA; IBA
- AT2G32520 (alpha/beta-Hydrolases superfamily protein): enables, IEA

GO term: acetyl-CoA C-acetyltransferase activity
Catalysis of the reaction: 2 acetyl-CoA = CoA + acetoacetyl-CoA.
Identifier: GO:0003985
Parent terms: is a acetyl-CoA C-acyltransferase activity; is a C-acetyltransferase activity
